Organism: Homo sapiens
Source: Enrichr library DepMap CRISPR GeneDependency CellLines 2023
Set type: genes whose CRISPR knockout reduces the fitness of a cancer cell line
Resource: https://depmap.org/

Genes (455):
DPM1, TSEN34, CPAMD8, BCAR3, MYO10, AIFM1, ZFP36L1, KDM8, RPP25L, DNAJB12, TMEM167A, RPUSD3, JTB, CHST8, UNC5B, NR0B2, KLF5, H2AC8, NUP35, ARHGAP5, SLC3A2, MRPL48, MEAF6, PTTG1, ERBB2,
VPS39, ATP5PO, CHMP1A, LAMTOR4, MRPS31, OR7G3, UBE3A, TPRKB, KRTAP5-3, CTAGE9, NAA30, TOMM70, CHCHD5, RTTN, CEP43, NUP58, NPEPPS, SPMAP1, SRC, EXT1, CEPT1, RARS2, CEP85, HNRNPA1, DPM3,
COG7, RIPK3, ZFX, FOSL2, BECN1, HEXIM1, TLN1, RRAGC, CSDE1, EGFR, ERBB3, MRPL46, TRIT1, TEN1, UNC45A, MRPL17, EXOC4, CYFIP1, GFM1, FLCN, VPS53, TBL1XR1, GEN1, SPCS1, MLX,
SNRNP48, ALX3, IRF2BP2, ATP5ME, VCL, DDX1, WDR73, MT2A, SAP130, SEC23B, MRPS7, GTF3C6, NIBAN2, WDR26, CMIP, FERMT2, KIF14, ITGA3, ELMO3, NDUFA13, DRAP1, NGRN, HJV, NASP, DNAJC13,
ZC3H10, GON4L, NFYA, GET4, GET1, PDZK1IP1, KRTAP19-3, LLGL2, RBM33, LEMD3, PFDN4, TACC3, DDX28, NUDT17, TMEM216, CKS2, SLC33A1, MRPL2, EXT2, ABHD17A, CRAMP1, TIMM17A, MSL1, ARHGEF7, PXN,
SKIC2, MRPS35, CCNC, SLC39A6, SLC35A3, WDR44, MRPS26, PTCD1, CIRSR, BTAF1, LIN28A, LAMTOR1, FAM50A, ATXN10, PDCL3, TRMT1, ALG8, LEMD2, FAM25A, HSD17B4, CCDC12, SSBP1, MRPS2, UBA6, STT3A,
ADAT2, MTCH2, MRPS6, MRPL40, EHMT2, PIGY, MTERF3, KRTAP4-9, MARK2, H2AC7, STEEP1, MRE11, MRPS25, PTGES3, MRPL11, YAP1, TNPO1, MED10, GGNBP2, ZC3H13, PPP6R3, HNRNPA2B1, MED25, GATAD2A, NME6,
C1D, SACK1H, KRABD5, E2F2, MIMS1, GAGE12H, PPM1G, RRAGA, EXTL3, ZNF468, EFNA3, MTRF1L, AARS2, RCC1L, SETD5, NIPBL, BRAT1, KMT2B, VEZT, COG6, FLII, NFE2L3, BIRC6, UBE2H, MED7,
NDUFAF4, RIF1, DOCK5, PPARGC1B, ZBTB7A, YIPF3, SMAD6, RSAD1, MRPL24, LDB1, CIT, MRPS28, TUBE1, GPI, PRDM10, IGLON5, ADRM1, SLC25A26, EXOC8, MRPL28, LSM12, TRMT6, REXO2, BLTP2, SPNS1,
GATC, IQGAP1, ELOF1, SLC39A10, UBE2V1, GANAB, H3C4, STARD3, HNRNPA0, DNAJC19, ILK, VPS29, RRP36, STX4, PRKRIP1, DAXX, VPS16, DICER1, MTA2, ICE2, LRRC1, WASF2, CBX1, DDI2, PTK2,
PSMG1, TRNP1, SSR2, ADAT3, EIF5B, MRPL3, WAPL, OR4N2, DDN, ANKRD11, REV3L, HOXA9, TAF13, LCE1B, SVBP, ARPP19, SLC25A5, HECTD1, ITGB1, MYBL2, FBXO11, TIPRL, PIK3CA, NCKAP1, CAND1,
UBE3D, TUBB4B, PHF12, GADD45GIP1, TRIM43, DMRTB1, MBTD1, MRPS18B, DNAJB6, ZNF283, SYNPO2L, BCAR1, ENO1, MRPL20, ARID4A, ZNF143, CCDC142, DCAF15, SHC1, LST1, CTDNEP1, POLR1G, QRICH1, EMC1, C1QBP,
PRAMEF18, NSMCE2, ASIC1, DHRS3, MOGS, TSC2, CYB5R4, GTSE1, CCDC6, HSD17B10, ORC3, EAF1, ZFP36L2, ATP5MG, TWF1, CEBPD, PNISR, SLIRP, TP63, AURKAIP1, NFRKB, MRPS18C, PPP6C, RELA, GOLGA8N,
SINHCAF, RHBDF1, C1QTNF4, LARS2, MPHOSPH8, SLC35B2, COMTD1, ATP5MC1, TRIP13, ALG6, MRPL58, SPAG5, CD151, MCMBP, MRPL54, ARHGAP11A, ANKRD52, ZER1, COQ2, STXBP3, POM121, SUGP2, PIGU, DROSHA, TRMT61A,
EIF4ENIF1, THRAP3, UBB, RTRAF, BAP1, HSD17B12, COASY, ATP23, LSM14A, CASC3, TFAP4, ARMC5, INS, DPM2, METTL15, TUBD1, FKBP1A, PRCC, STN1, TMEM165, ANKRD49, TOX4, C16orf90, ARHGAP29, PDCD5,
PPA2, RBM15, LENG8, TXNDC9, POT1, HSPA13, MCPH1, DYNC1LI2, NSUN4, SNX17, BRAP, RPRD1B, KXD1, GUCA2A, PARS2, NME2, DOLPP1, MRPS27, MED16, SACK1D, B3GAT3, OST4, MIDN, FIS1, DNLZ,
MRPL9, ZNF593, MRPL16, PRORP, INHBE, ARPC2, MRPL12, RSRC2, CACNB3, RNF123, MIOS, BET1, ZFC3H1, UFC1, RARG, WAC, PDCD6IP, CDIN1, LENG1, TUFM, NUDT16L1, CIAO2A, TAF1D, SNAI2, MRPS17,
CDK5RAP3, HAPLN2, KRTAP9-6, C18ORF21, TDG, UTP14A, SNRPA, CFDP1, MRPS15, E2F1, MED19, MRPL51, CWC25, COXFA4, GPR45, WDR4, PIGH, KCTD10, MICOS10, PRKCH, TRIM46, MRPL13, IMMT, MATR3, ALG5,
METTL1, RBM12, PITRM1, DCP2, TMEM270

Gene set: SF767
